GO term: nuclear-transcribed mRNA catabolic process, 3'-5' exonucleolytic nonsense-mediated decay
Species: Schizosaccharomyces pombe
Database: Gene Ontology annotations
Description: The chemical reactions and pathways resulting in the breakdown of the nuclear-transcribed mRNA transcript body of an mRNA in which an amino-acid codon has changed to a nonsense codon; occurs when the 3' end is not protected by a 3'-poly(A) tail; degradation proceeds in the 3' to 5' direction.
Identifier: GO:0070478
Synonyms: 3'-5' NMD; 3'-5' nonsense-mediated decay; 3'-5' nonsense-mediated mRNA decay; nuclear-transcribed mRNA breakdown, 3'-5' exonucleolytic nonsense-mediated decay; nuclear-transcribed mRNA catabolism, 3'-5' exonucleolytic nonsense-mediated decay; nuclear-transcribed mRNA degradation, 3'-5' exonucleolytic nonsense-mediated decay
Parent terms: is a nuclear-transcribed mRNA catabolic process, nonsense-mediated decay
Aspect: biological process
Evidence codes: IBA biological aspect of ancestor; ISO sequence orthology

Genes annotated directly (1):
- ski2 (Ski complex RNA helicase Ski2): involved in, IBA

Genes annotated directly: involved in, ISO (16):
csl4, dis3, mtr3, rec14, rrp4, rrp40, rrp41, rrp42, rrp43, rrp45, rrp46, ski3, ski7, upf1, upf2, upf3
